microRNA set: Lysosphingolipid and LPA receptors
Species: Homo sapiens
Database: miEAA, miRPathDB Reactome mature

microRNAs (1):
- hsa-miR-148a-3p
